Organism: Macaca mulatta
Source: Gene Ontology annotations
Aspect: biological process
Evidence codes: IEA electronic annotation

Genes annotated directly: involved in, IEA (15):
CDK5RAP1 DKC1 METTL16 PUS1 PUS10 PUS3 PUS7 PUS7L PUSL1 RPUSD1 RPUSD2 RPUSD3 RPUSD4 TRUB1 TRUB2

Further genes annotated to more specific terms (134):
A1CF, AARS1, ADAD1, ADAD2, ADAR, ADARB1, ADARB2, ADAT2, AICDA, ALG9, ALKBH1, ALKBH7, ALKBH8, APOBEC1, APOBEC2, APOBEC3A, APOBEC3B, APOBEC3G, APOBEC3H, BCAP29, BUD23, CDKAL1, CMTR1, CTU1, CTU2,
DALRD3, DIMT1, DTWD1, DTWD2, DUS1L, DUS2, DUS3L, DUS4L, ELP1, ELP2, ELP3, ELP4, ELP5, ELP6, EMG1, FASTKD2, FBL, FBLL1, FDXACB1, FTSJ1, FTSJ3, GAR1, GON7, GTPBP3, HNRNPAB,
HSD17B10, JMJD6, LARP7, LCMT2, LOC703026, LOC718712, MEPCE, METTL1, METTL14, METTL15, METTL25B, METTL2A, METTL3, METTL4, METTL5, METTL6, MOCS3, MPST, MRM1, MRM2, MTFMT, MTO1, NAF1, NAT10, NHP2,
NOP10, NOP2, NSUN2, NSUN3, NSUN5, NSUN6, OSGEP, OSGEPL1, QNG1, QTGAL, QTMAN, QTRT1, QTRT2, RAMAC, RBM47, RNMT, SARS1, SARS2, SEPSECS, SLC35F2, TARBP1, TFB1M, TFB2M, TGS1, THADA,
THG1L, THUMPD1, THUMPD2, THUMPD3, TLK2, TPRKB, TRDMT1, TRIT1, TRMO, TRMT1, TRMT10A, TRMT10B, TRMT10C, TRMT112, TRMT13, TRMT1L, TRMT44, TRMT5, TRMT6, TRMT61A, TRMT61B, TRMT9B, TRMU, TSR3, TXNDC12,
TYW2, TYW3, TYW5, URM1, WDR4, WDR6, WTAP, YRDC, ZCCHC4

GO term: RNA modification
The covalent alteration of one or more nucleotides within an RNA molecule to produce an RNA molecule with a sequence that differs from that coded genetically.
Identifier: GO:0009451
Parent terms: is a RNA metabolic process; is a macromolecule modification
Child terms with annotated genes: rRNA modification (29); RNA methylation (57); pseudouridine synthesis (18); tRNA modification (92); base conversion or substitution editing (15); mRNA modification (20); oxidative RNA demethylation (3); snRNA modification (7); mitochondrial RNA modification (12); RNA acetylation (1)
